pairs
Homo sapiens, Harmonizome dataset GeneRIF Biological Term Annotations

Set type: biological term
Association: gene-biological term associations from literature-supported statements describing functions of genes
Measurement: association by literature curation

Genes (170):
CTNNA1, NEK6, DMC1, GCLC, THAP1, E2F3, TNF, NEWENTRY, DNAJB1, TAF4B, IL1RN, HLA-DPB1, TGFB1, APEX1, CYBB, NOD2, SLC2A1, TOP2A, IL23R, CHRM1, POLK, NEDD9, IL19, ATXN1, TAF12,
BANF1, MIR139, AGO2, ADRB2, SLC6A4, LIN7C, GABPA, PROP1, F5, DNAJB4, HESX1, ATP7B, COL4A3, SEC14L3, MPV17, MIR141, TGFA, POLL, CXCL10, APPL1, CD1D, TOP1, FOSL1, TP53, NPR2,
SGCD, MIR382, PGR, PRL, CTNNB1, AMELY, DLG1, ACP1, MUTYH, NF1, MTRR, MIR133A1, GSTM1, DST, UTRN, WNT10A, MBNL1, CD3D, DRD1, APOC1, SPRY4, LDLR, NPR3, ADORA2A, HOXD9,
POLG, C7, PIN1, IL10RB, DNAJA2, CD3G, NR3C1, BDNF, LEP, IL6, VWF, PROS1, SOCS3, DNAAF4, RAB11A, DRD2, KLRF2, MC1R, USH2A, RAD51, GLA, DRD3, CD2, PAX9, MAFA,
FBN1, GSTT1, ROR2, UBE2E1, NUF2, CD244, COL4A4, TAF6, MIR520E, ZNF143, TDG, APP, GNAS, UNG, SPRY2, GJB2, MIR140, APPL2, MSX1, PHOX2B, CYLD, ICAM1, RAD51AP1, AR, MIR145,
TFRC, MPP7, CAPS, F12, LTA, HLA-DQA1, EDA, FPR1, ZBTB7B, BUB1B, TTN, CXCL8, LAG3, SERPINA7, YWHAG, SLC6A1, CDK6, KIR2DS2, ALOX5, DNAJA1, AICDA, FADS2, CDKN2A, CDA, GHRL,
F9, CSNK1E, ACE2, CREBBP, PLP1, PTEN, F8, HLA-G, TNFSF10, TAF9, UBD, AXIN2, MSH2, IL10, PEX7, NDC80, HLA-DRB3, HTR2A, FMR1, LPL
